Gene list: TG(20:3(5Z,8Z,11Z)/18:2(9Z,12Z)/20:2n6)
Species: Homo sapiens
Database: Harmonizome dataset HMDB Metabolites of Enzymes
Link: http://www.hmdb.ca/metabolites/HMDB51144
Set type: metabolite
Association: protein-metabolite associations by manual literature curation
Measurement: association by literature curation

Genes (34):
APOA1, APOA4, APOA5, APOB, APOC3, APOE, CD36, CEL, CES1, CETP, CPT1A, CPT1B, CPT2, DGAT1, DGAT2, LIPA, LIPC, LIPE, LIPF, LIPG, LPL, MGLL, MOGAT1, MOGAT2, MOGAT3,
MTTP, P4HB, PLB1, PNLIP, PNLIPRP1, PNLIPRP2, PNPLA3, PNPLA4, SLC27A1
